Gastric cancer
Mus musculus, miEAA, KEGG mature

microRNAs (267):
mmu-let-7a-5p, mmu-let-7b-5p, mmu-let-7c-5p, mmu-let-7d-5p, mmu-let-7e-5p, mmu-let-7f-5p, mmu-let-7g-5p, mmu-let-7i-5p, mmu-miR-101a-3p, mmu-miR-103-3p, mmu-miR-10b-5p, mmu-miR-1187, mmu-miR-1192, mmu-miR-1195, mmu-miR-1199-5p, mmu-miR-122-5p, mmu-miR-124-3p, mmu-miR-124-5p, mmu-miR-125b-5p, mmu-miR-126a-3p, mmu-miR-126a-5p, mmu-miR-128-3p, mmu-miR-129-1-3p, mmu-miR-129-2-3p, mmu-miR-129-5p,
mmu-miR-130b-3p, mmu-miR-134-5p, mmu-miR-136-5p, mmu-miR-138-5p, mmu-miR-139-5p, mmu-miR-140-3p, mmu-miR-140-5p, mmu-miR-141-3p, mmu-miR-142a-3p, mmu-miR-142a-5p, mmu-miR-143-3p, mmu-miR-143-5p, mmu-miR-145a-5p, mmu-miR-146a-5p, mmu-miR-146b-5p, mmu-miR-148a-3p, mmu-miR-149-5p, mmu-miR-150-5p, mmu-miR-154-5p, mmu-miR-155-5p, mmu-miR-15a-5p, mmu-miR-16-5p, mmu-miR-17-5p, mmu-miR-181a-5p, mmu-miR-181b-5p,
mmu-miR-182-5p, mmu-miR-183-5p, mmu-miR-184-3p, mmu-miR-185-5p, mmu-miR-188-3p, mmu-miR-188-5p, mmu-miR-1896, mmu-miR-1897-5p, mmu-miR-1898, mmu-miR-18a-5p, mmu-miR-18b-5p, mmu-miR-1904, mmu-miR-1912-3p, mmu-miR-1927, mmu-miR-194-5p, mmu-miR-1941-3p, mmu-miR-1943-5p, mmu-miR-1958, mmu-miR-195a-5p, mmu-miR-1961, mmu-miR-196a-5p, mmu-miR-196b-5p, mmu-miR-1983, mmu-miR-199a-3p, mmu-miR-199a-5p,
mmu-miR-19a-3p, mmu-miR-19b-3p, mmu-miR-1a-3p, mmu-miR-1b-5p, mmu-miR-200a-3p, mmu-miR-202-3p, mmu-miR-203-3p, mmu-miR-203-5p, mmu-miR-204-5p, mmu-miR-205-5p, mmu-miR-206-3p, mmu-miR-208a-3p, mmu-miR-208a-5p, mmu-miR-208b-3p, mmu-miR-20a-5p, mmu-miR-210-3p, mmu-miR-2136, mmu-miR-214-3p, mmu-miR-2183, mmu-miR-21a-5p, mmu-miR-221-3p, mmu-miR-222-3p, mmu-miR-223-3p, mmu-miR-224-5p, mmu-miR-23a-3p,
mmu-miR-23b-3p, mmu-miR-23b-5p, mmu-miR-24-3p, mmu-miR-26a-5p, mmu-miR-26b-5p, mmu-miR-27a-3p, mmu-miR-27b-3p, mmu-miR-291a-3p, mmu-miR-291b-3p, mmu-miR-294-3p, mmu-miR-295-3p, mmu-miR-296-3p, mmu-miR-297a-5p, mmu-miR-297b-3p, mmu-miR-29b-1-5p, mmu-miR-29b-2-5p, mmu-miR-29b-3p, mmu-miR-29c-3p, mmu-miR-301b-3p, mmu-miR-302a-3p, mmu-miR-302d-3p, mmu-miR-3059-5p, mmu-miR-3064-5p, mmu-miR-3065-5p, mmu-miR-3072-3p,
mmu-miR-3078-5p, mmu-miR-3082-5p, mmu-miR-3085-3p, mmu-miR-3088-3p, mmu-miR-3089-5p, mmu-miR-3095-5p, mmu-miR-3098-3p, mmu-miR-30a-5p, mmu-miR-30c-5p, mmu-miR-30e-5p, mmu-miR-31-5p, mmu-miR-3105-3p, mmu-miR-3113-5p, mmu-miR-320-3p, mmu-miR-323-3p, mmu-miR-324-3p, mmu-miR-329-3p, mmu-miR-335-3p, mmu-miR-335-5p, mmu-miR-337-3p, mmu-miR-338-3p, mmu-miR-340-5p, mmu-miR-342-3p, mmu-miR-342-5p, mmu-miR-344-3p,
mmu-miR-344d-3p, mmu-miR-344e-3p, mmu-miR-344f-3p, mmu-miR-345-3p, mmu-miR-3473a, mmu-miR-3473c, mmu-miR-34a-5p, mmu-miR-34b-5p, mmu-miR-351-5p, mmu-miR-362-3p, mmu-miR-362-5p, mmu-miR-369-3p, mmu-miR-370-3p, mmu-miR-374b-5p, mmu-miR-376c-3p, mmu-miR-377-3p, mmu-miR-378a-3p, mmu-miR-381-3p, mmu-miR-3965, mmu-miR-3966, mmu-miR-3971, mmu-miR-410-3p, mmu-miR-412-3p, mmu-miR-425-5p, mmu-miR-429-3p,
mmu-miR-433-3p, mmu-miR-434-3p, mmu-miR-448-3p, mmu-miR-449a-5p, mmu-miR-451a, mmu-miR-463-3p, mmu-miR-466a-3p, mmu-miR-466a-5p, mmu-miR-466b-3p, mmu-miR-466c-3p, mmu-miR-466d-3p, mmu-miR-466d-5p, mmu-miR-466e-3p, mmu-miR-466e-5p, mmu-miR-466f-3p, mmu-miR-466h-5p, mmu-miR-466i-3p, mmu-miR-466i-5p, mmu-miR-466j, mmu-miR-466k, mmu-miR-466l-3p, mmu-miR-466l-5p, mmu-miR-466m-3p, mmu-miR-466m-5p, mmu-miR-466n-3p,
mmu-miR-466o-3p, mmu-miR-466p-3p, mmu-miR-466p-5p, mmu-miR-466q, mmu-miR-467a-5p, mmu-miR-467f, mmu-miR-467g, mmu-miR-486a-5p, mmu-miR-486b-5p, mmu-miR-491-5p, mmu-miR-494-3p, mmu-miR-495-3p, mmu-miR-497a-5p, mmu-miR-497b, mmu-miR-499-5p, mmu-miR-503-5p, mmu-miR-5101, mmu-miR-511-3p, mmu-miR-5116, mmu-miR-5125, mmu-miR-539-3p, mmu-miR-539-5p, mmu-miR-541-5p, mmu-miR-544-5p, mmu-miR-547-3p,
mmu-miR-590-5p, mmu-miR-654-3p, mmu-miR-666-3p, mmu-miR-669a-3-3p, mmu-miR-669a-3p, mmu-miR-669b-5p, mmu-miR-669c-3p, mmu-miR-669e-5p, mmu-miR-669f-3p, mmu-miR-669h-3p, mmu-miR-669i, mmu-miR-669j, mmu-miR-669k-3p, mmu-miR-669m-3p, mmu-miR-669m-5p, mmu-miR-669o-3p, mmu-miR-673-5p, mmu-miR-675-3p, mmu-miR-677-5p, mmu-miR-680, mmu-miR-690, mmu-miR-692, mmu-miR-703, mmu-miR-706, mmu-miR-709,
mmu-miR-712-5p, mmu-miR-717, mmu-miR-742-3p, mmu-miR-758-3p, mmu-miR-7a-5p, mmu-miR-7b-5p, mmu-miR-804, mmu-miR-871-5p, mmu-miR-873a-5p, mmu-miR-878-5p, mmu-miR-882, mmu-miR-883a-3p, mmu-miR-883a-5p, mmu-miR-883b-3p, mmu-miR-9-5p, mmu-miR-98-5p, mmu-miR-99b-5p
